Organism: Drosophila melanogaster
Source: Gene Ontology annotations
Aspect: biological process
Evidence codes: IDA direct assay; IMP mutant phenotype

Genes annotated directly (11):
- Dad (Daughters against dpp): involved in, IMP PMID:19366729
- vg (vestigial): involved in, IMP PMID:19627985
- wg (wingless): involved in, IDA PMID:19627985
- Rho1 (Rho1): involved in, IMP PMID:19366729
- arr (arrow): involved in, IMP PMID:19627985
- pan (pangolin): involved in, IMP PMID:19627985
- arm (armadillo): involved in, IMP PMID:19627985
- tkv (thickveins): involved in, IMP PMID:19366729
- RhoGEF2 (Rho guanine nucleotide exchange factor 2): involved in, IMP PMID:19366729
- shg (shotgun): involved in, IMP PMID:19627985
- sqh (spaghetti squash): involved in, IMP PMID:19366729

GO term: cell elongation involved in imaginal disc-derived wing morphogenesis
The process in which a cell elongates and contributes to imaginal disc-derived wing morphogenesis.
Identifier: GO:0090254
Parent terms: is a unidimensional cell growth; is a post-embryonic animal morphogenesis; part of imaginal disc-derived wing morphogenesis
